GO term: cellular response to interleukin-7
Species: Canis lupus familiaris
Database: Gene Ontology annotations
Description: Any process that results in a change in state or activity of a cell (in terms of movement, secretion, enzyme production, gene expression, etc.) as a result of an interleukin-7 stimulus.
Identifier: GO:0098761
Synonyms: cellular response to IL-7
Parent terms: is a cellular response to cytokine stimulus; is a response to interleukin-7
Child terms with annotated genes: interleukin-7-mediated signaling pathway (4)
Aspect: biological process
Evidence codes: IEA electronic annotation

Genes annotated directly (1):
- JAK1 (Janus kinase 1): involved in, IEA

Further genes annotated to more specific terms (4):
- IL2RG (interleukin 2 receptor subunit gamma)
- IL7R (interleukin 7 receptor)
- JAK3 (Janus kinase 3)
- STAT5A (signal transducer and activator of transcription 5A)
